cyclobenzaprine
Homo sapiens, DSigDB

Evidence: ChEMBL activity

Targets (2):
- CYP2D6 (cytochrome P450 family 2 subfamily D member 6 (gene/pseudogene)): AC50 6309.57 nM; Potency 6309.6 nM
- DRD1 (dopamine receptor D1): Potency 1000.0 nM
